Compound: PD192192
Species: Homo sapiens
Database: Probes & Drugs

Targets (4):
- SCN5A (sodium voltage-gated channel alpha subunit 5): biochemical pActivity 4.66; cellular pActivity 4.66
- GYRA: biochemical pActivity 6.8
- KCNH2 (potassium voltage-gated channel subfamily H member 2): biochemical pActivity 4.64
- GYRB: biochemical pActivity 6.8
